# TG(20:3(5Z,8Z,11Z)/18:2(9Z,12Z)/22:5(7Z,10Z,13Z,16Z,19Z))

Organism: Homo sapiens
Source: Harmonizome dataset HMDB Metabolites of Enzymes
Set type: metabolite
Association: protein-metabolite associations by manual literature curation
Measurement: association by literature curation

Genes (34):
PNPLA4, APOA4, PNLIPRP2, CES1, PNLIP, CETP, PLB1, APOC3, LIPF, DGAT1, APOA1, PNLIPRP1, APOA5, LIPC, MOGAT3, LPL, P4HB, SLC27A1, LIPA, PNPLA3, CPT1A, LIPG, CPT2, LIPE, CEL,
MOGAT1, DGAT2, MGLL, MOGAT2, APOB, CD36, APOE, MTTP, CPT1B

Link: http://www.hmdb.ca/metabolites/HMDB51154
